Organism: Homo sapiens
Source: Alliance of Genome Resources disease annotations
Evidence codes: IAGP association of genotype and phenotype

Associated genes (1):
- KIF14 (kinesin family member 14): implicated, IAGP

Disease: Meckel syndrome 12
A Meckel syndrome that has material basis in a compound heterozygous mutation in the KIF14 gene on chromosome 1q31.
Identifier: DOID:0061297
Synonyms: LETHAL FETAL CEREBRORENOGENITOURINARY AGENESIS/HYPOPLASIA SYNDROME; Meckel syndrome, type 12; MKS12
Parent terms: is a autosomal recessive disease; is a Meckel syndrome; is a cystic kidney disease; is a Encephalocele
